Basic cell groups and regions
Mus musculus (genes given as human orthologs), Harmonizome dataset Allen Brain Atlas Adult Mouse Brain Tissue Gene Expression Profiles

Set type: tissue
Association: gene-tissue associations by differential expression of gene across tissues
Measurement: gene expression by in situ hybridization

Low expression (72):
SLC2A9, RHBG, SLC26A1, SLC13A1, GNAT2, MIS18BP1, FFAR2, ZDHHC12, BATF3, BNIPL, RCCD1, MYH7, SLC24A1, FLT3LG, SLC6A18, SLC25A43, CABYR, PPP1R3A, PGLS, STIL, ZNF394, KISS1R, MAP3K10, BIRC3, RHCG,
CFI, NCAPG2, SLC39A11, TAAR5, CLEC4A, DNAI7, GPR55, CEACAM1, WDR72, ABCA13, MGAM, DTL, ICAM1, ADGRF1, CLEC4M, ACSM5, MYO15A, EHF, RPE65, IL13RA2, LIMK1, YDJC, DAPL1, DYNLT5, IRF6,
MID1, BAIAP2L2, CD300LF, LAD1, MOB3A, ZNF658, KLRD1, R3HDML, PRPS1L1, IL18RAP, DNAJB13, IGSF23, ABCB7, LSM12, HAUS6, MLANA, LOC730159, SAMD3, HOXD10, TSGA13, PRPF4, ZNF551
